PMC3412851-pone.0042377.s012.xls-109T Vs 109N up-Unnamed 11
Homo sapiens, Enrichr library Rummagene signatures

Study: PMC3412851
Set type: gene sets mined from supplementary tables of open-access papers
Resource: https://rummagene.com/

Labelled up (1109):
A4GALT, ABCB6, ABCB9, ABCC3, ABCC9, ABCF2, ABCF2-H2BK1, ABCG2, ABI3, ABT1, ACAD11, ACAN, ACAP1, ACTN1, ACYP1, ADA, ADAMTSL4, ADAP2, ADCY3, ADCY6, ADCY7, ADGRG5, ADGRL4, ADM, ADORA2A,
ADORA3, ADPRS, ADRA2C, ADSL, AEN, AGRN, AHNAK, AIDA, ALDOC, ALPG, ALPI, ALPK2, ALPP, AMIGO1, AMZ2, ANG, ANGPT2, ANGPTL4, ANKHD1, ANKHD1-EIF4EBP3, ANKRD24, ANKRD49, ANO1, ANXA1, ANXA2,
ANXA2P2, ANXA4, ANXA5, AP1S2, AP3S1, APLN, APLNR, APOBEC3B, APOBEC3D, APOBEC3F, APOBEC3G, APOBEC3H, APOBR, APOC1, ARHGAP15, ARHGAP42, ARHGDIB, ARHGEF15, ARHGEF16, ARL6IP5, ARMCX6, ARPC1B, ARPC5, ASCL2, ASGR1,
ASPHD1, ATG16L2, B2M, B3GALT4, BAK1, BATF2, BCL2, BCL2A1, BCL6B, BICD1, BID, BIRC2, BLCAP, BLM, BLOC1S3, BLVRA, BNIP3, BOK, BOLA2, BOLA2B, BORA, BST2, C1QA, C1QB, C1QC,
C1QTNF5, C1RL, C3AR1, C4A, C4B, C4B_2, CALCRL, CALHM6, CAMK1D, CAMKK1, CAPN1, CAPN12, CARD9, CARHSP1, CASP1, CAV2, CAVIN3, CBLN3, CBR3, CBX7, CCDC102A, CCDC127, CCDC34, CCDC74A, CCDC74B,
CCDC85A, CCDC85B, CCDC90B, CCL18, CCL20, CCL3, CCL3L1, CCL3L3, CCL5, CCND1, CCND2, CCND3, CCNJL, CCR10, CCR2, CCR7, CD163, CD247, CD248, CD27, CD300A, CD34, CD36, CD3D, CD3E,
CD40, CD47, CD52, CD6, CD74, CD93, CDCA4, CDHR1, CDK2AP2, CDK5RAP3, CDKN3, CDPF1, CEBPA, CEP170, CEP290, CEP68, CFAP251, CFB, CFD, CFLAR, CGREF1, CHAD, CHAF1A, CHML, CHST1,
CHST10, CHST13, CHST14, CHST2, CHST7, CHTF18, CKLF, CLEC12A, CLEC14A, CLEC7A, CLIC1, CLRN3, CNDP2, CNOT8, CNRIP1, CNTROB, COL23A1, COL4A1, COL5A2, COL5A3, COL6A2, COPZ2, CORO1A, COX4I2, COXFA4L2,
CP, CPE, CPLX1, CRELD2, CRIP1, CRIP2, CRKL, CRYBB2, CRYGS, CSF3R, CSRP2, CST7, CSTB, CTSC, CXCL1, CXCL10, CXCL16, CXCL2, CXCL3, CXCR6, CYB5R3, CYB5R5, CYBC1, CYGB, CYP2J2,
CYP2R1, DARS1, DBNDD2, DCTN6, DCX, DDB2, DDHD2, DDIT4, DDIT4L, DDX39A, DDX41, DEF6, DEGS1, DENND5A, DEPP1, DERL1, DHCR24, DHRS13, DIAPH2, DIPK2B, DLGAP5, DMRTA1, DNAJC1, DNAJC25, DNAJC25-GNG10,
DND1, DNTTIP2, DOC2A, DOK1, DOK2, DOK3, DPCD, DPEP2, DRAM1, DTWD1, DUSP12, DUSP18, DZIP1L, E2F2, ECSCR, EDNRB, EEF1D, EFCC1, EFHD2, EFNA1, EFNA3, EFNB2, EGFL7, EGFR, EGLN1,
EGLN3, EHD2, EIF3B, EIF3D, EIF4EBP1, ELMO1, EMP3, ENO1, ENO2, ENPEP, ENPP3, EOMES, EPM2AIP1, EPPK1, EPS8L2, EPSTI1, ERAP1, ERGIC1, ERI2, ESAM, EVA1C, EXOC3L2, EXOC3L4, EXOC7, EXOSC5,
F10, FABP5, FABP5P3, FADS3, FAM110C, FAM124A, FAM156A, FAM156B, FAM167B, FAM219A, FAM241A, FAM43A, FAM53B, FAM89B, FAM90A1, FAM90A10, FAM90A12, FAM90A13, FAM90A14, FAM90A15, FAM90A16, FAM90A17, FAM90A18, FAM90A19, FAM90A20,
FAM90A22, FAM90A23, FAM90A24, FAM90A26, FAM90A27P, FAM90A2P, FAM90A5, FAM90A7, FAM90A8, FAM90A9, FANCD2, FANCL, FBXL16, FBXL7, FBXO41, FCER1G, FCGR2A, FCGR2B, FCGR2C, FCHSD1, FEM1C, FEN1, FERMT3, FHL3, FIGNL1,
FKBP11, FKBP1B, FKBPL, FLT1, FLT3LG, FLT4, FN1, FN3KRP, FOLR2, FOLR3, FOXF1, FOXL1, FOXQ1, FOXS1, FPR2, FPR3, FRMD8, FRMD8P1, FSCN1, FUT4, FYN, FZD1, GABPB1, GABRR2, GAL3ST1,
GAL3ST4, GBP1, GBP2, GBP3, GDF11, GEMIN7, GFOD1, GFPT1, GIMAP1, GIMAP5, GIMAP7, GINS2, GIT1, GIT2, GJA4, GLA, GLIPR1, GMFG, GNAI2, GNAZ, GNG10, GNG11, GNG2, GNPDA2, GORAB,
GPAT2, GPC1, GPC6, GPI, GPIHBP1, GPM6A, GPR146, GPR20, GPR35, GPR4, GPX7, GRAP, GRAPL, GRIK5, GRPEL2, GSTT2, GSTT2B, GUCY1A1, GUCY1B1, GYPC, GZMB, GZMH, H1-10, H1-2, H2AC18,
H2AC19, H2AC4, H2AC8, H2BC13, H2BC5, H4C1, H4C11, H4C12, H4C13, H4C14, H4C15, H4C16, H4C2, H4C3, H4C4, H4C5, H4C6, H4C8, H4C9, HAPLN3, HAUS5, HCFC1R1, HCK, HCST, HDAC9,
HEYL, HHEX, HHIPL1, HIGD1B, HIGD2A, HIGD2B, HILPDA, HK2, HLA-DMA, HLA-DMB, HLA-DOB, HLA-DQA1, HLA-DQA2, HLA-DRA, HLA-DRB1, HLA-DRB3, HLA-DRB4, HLA-DRB5, HMGCS2, HMGN3, HMOX1, HOXB4, HOXD9, HPCA, HRCT1,
HS3ST2, HSCB, HSD17B7, HSPA12B, HSPA5, HSPB2, HTRA3, ICAM2, IER5L, IFI27, IFI27L1, IFI27L2, IFI44, IFNAR2, IGSF21, IKBIP, IL10RB, IL16, IL18, IL1RAP, IL4R, INF2, ING4, INO80C, INPP5D,
INSIG2, IQCC, IRF7, IRX3, IRX5, ISG15, ISG20, ITGA1, ITGA5, ITGAM, ITM2A, JAM2, JAZF1, JMJD4, JPT1, KANK3, KCNIP4, KCNK3, KCNMA1, KCTD11, KCTD14, KCTD9, KDELR3, KDM4C, KIF21B,
KIF26A, KRABD3, L3MBTL2, LAIR1, LAIR2, LAMA4, LAMP2, LAPTM5, LCAT, LCN6, LDB2, LDHA, LEPROTL1, LGALS1, LGALS9, LGALS9B, LGALS9C, LGI4, LHFPL6, LILRA1, LILRA2, LILRA3, LILRA4, LILRA6, LILRB1,
LILRB2, LILRB5, LIMS1, LIX1L, LMAN2, LPAR2, LPCAT1, LRFN4, LRP3, LRRC17, LRRC23, LRRC4B, LRRC59, LRRC75B, LST1, LUC7L3, LXN, LY6E, LY96, LZTS1, MAD2L1, MAFB, MAMDC4, MANBA, MAP3K20,
MAP4K1, MAP6D1, MAPK1, MARCKSL1, MASP1, MBD2, MCAM, MCM2, MCUB, MDFIC, MDK, MET, METTL17, METTL26, MFAP3L, MFRP, MGAT2, MGLL, MICA, MICAL3, MICB, MIF, MIS18A, MITD1, MIXL1,
MNDA, MNS1, MPEG1, MPI, MPZL2, MRNIP, MRTO4, MS4A4A, MS4A4E, MS4A6A, MS4A6E, MS4A7, MSR1, MSX1, MT3, MTFP1, MVB12A, MXD3, MXRA7, MYBBP1A, MYCL, MYCLP1, MYDGF, MYOF, NAALADL1,
NAB1, NARF, NCAN, NCAPH2, NCF4, NCK2, NEURL1B, NFKBIE, NFX1, NGFR, NHLRC1, NKG7, NLRP1, NMB, NME1-NME2, NME2, NME2P1, NME4, NNMT, NOL3, NOMO1, NOMO2, NOMO3, NOPCHAP1, NOSTRIN,
NOTCH3, NOTCH4, NOVA2, NPDC1, NPM1, NR1H3, NR2C2AP, NRARP, NRIP2, NRM, NRP2, NT5C, NUB1, NUDT18, NUPR1, NXNL2, OAS1, OAS2, OAZ2, OBSCN, OLFML2A, OSBPL7, OSMR, OSTC, P3H1,
P3H4, P4HA2, P4HB, P4HTM, PABPC4L, PAM, PAQR4, PARP9, PATZ1, PCDH12, PCDH17, PCDHB10, PCDHB14, PCDHB15, PCDHB16, PCDHB4, PCDHB5, PCDHB6, PCDHB9, PCID2, PCSK6, PCYOX1L, PDCL, PDK1, PDLIM1,
PDXP, PEAR1, PECAM1, PES1, PFKP, PGAM1, PGAM4, PGAP4, PGF, PGGHG, PGK1, PHETA2, PHF19, PHLDA3, PHPT1, PHYKPL, PIAS2, PIGF, PIGP, PITPNC1, PKD1, PKD1L2, PKM, PKN3, PLA2G4C,
PLAC8L1, PLEK2, PLIN2, PLPP1, PLSCR3, PLVAP, PLXDC1, PLXNA3, PLXND1, PMEPA1, PMP22, POF1B, POFUT4, POLD1, POLG, POLG2, POLR1H, POLR2D, POLR3H, POU2F2, POU5F1, POU5F1B, PPM1F, PPP1R3B, PPP1R3C,
PPP1R3G, PPP1R9B, PPWD1, PRAM1, PRC1, PRDX4, PROCR, PRPF3, PRSS16, PRSS36, PRSS53, PSD4, PSIP1, PSMB10, PSMB8, PSMB9, PSMC3, PSME1, PTCH2, PTGS1, PTP4A3, PTPN22, PTPRCAP, PTPRF, PTPRU,
PTRH2, PTTG1, PTTG2, PTTG3P, PWWP2A, PYCARD, PYHIN1, QRFPR, QSOX1, RAB24, RAB31, RAB33A, RAB3D, RAB42, RAB6B, RAB9B, RABL6, RAC2, RAD51C, RAD54B, RAMP2, RAMP3, RANBP1, RAP1GDS1, RAPGEFL1,
RARS1, RASAL1, RASAL2, RASAL3, RASEF, RASIP1, RASL12, RBFOX2, RBP7, RBX1, RCAN2, RCSD1, RDH5, RELB, RELL1, REN, REP15, RESF1, RFC2, RFC3, RFLNB, RGCC, RGS1, RGS12, RGS14,
RGS5, RIMBP3, RIMBP3B, RIMBP3C, RIOK2, RIPK3, RIT1, RMI2, RNASE6, RNASEH2A, RNASET2, RNF113A, RNF149, RNF207, RNF213, RNFT1, ROBO4, RPL13, RPL17, RPL34, RPL38, RPL8, RPLP0, RPLP0P6, RPS14,
RPS6KA1, RPUSD2, RRN3, RRN3P2, S100A13, S100A3, S100A4, S1PR1, S1PR3, S1PR4, SAMHD1, SAMSN1, SANBR, SAP30, SCARA3, SCARB1, SCGB3A1, SCGN, SCLT1, SCNM1, SCO2, SDC3, SDF2L1, SDS, SEC61G,
SELPLG, SEMA3D, SEMA3F, SEMA4C, SEMA5B, SEMA6B, SEMA7A, SEPTIN8, SERPINA1, SERPINB1, SERTAD2, SEZ6L2, SF3B3, SFN, SFT2D2, SFTPD, SGPP2, SH2B3, SH3GLB1, SH3PXD2B, SHFL, SHISA9, SHISAL2A, SHMT2, SIGLEC1,
SIGLEC14, SIGLEC24P, SIGLEC5, SIGLECL1, SIRPA, SIT1, SIVA1, SLA2, SLC12A2, SLC15A3, SLC15A4, SLC17A3, SLC25A45, SLC27A3, SLC28A1, SLC29A4, SLC2A5, SLC35E1, SLC66A3, SLCO3A1, SLITRK4, SLITRK6, SLX9, SMG8, SMYD2,
SNAI3, SNAP29, SNAPC1, SNORC, SNRPD3, SOWAHD, SOX17, SOX18, SOX6, SP110, SP140, SP140L, SPAG4, SPARCL1, SPDL1, SPIN4, SPINK5, SPN, SPRING1, SPRR2A, SPRR2B, SPRR2D, SPRR2E, SPRR2F, SPRR2G,
SPRY1, SQOR, SRD5A3, SRGAP2, SRSF1, ST8SIA4, STAMBPL1, STAT1, STBD1, STMN3, SUPT20H, SVOPL, SYNC, SYNGR1, SYNGR2, SYNPO2, SYT13, SYTL1, TAB1, TAL2, TAP2, TAPBP, TBC1D9B, TBCC, TBX5,
TBXAS1, TCEA3, TCF3, TEDC2, TENT5A, TESC, TEX29, TFPT, TGFB1, TGFBI, THEMIS2, THG1L, TICAM1, TIFA, TIMP1, TIMP2, TIPE2, TK1, TLCD2, TLE3, TM6SF1, TMCC3, TMED7, TMED7-TICAM2, TMEM121,
TMEM132A, TMEM204, TMEM229B, TMEM233, TMEM243, TMEM45A, TMEM54, TMEM91, TMEM92, TMSB10, TMSB15A, TNFAIP8, TNFRSF10A, TNFRSF10B, TNFRSF10C, TNFRSF10D, TNFRSF14, TNFRSF4, TNFSF13B, TOR4A, TPD52L2, TPI1, TPM1, TPPP3, TPSAB1,
TPSB2, TPTE, TPTE2, TRABD, TRADD, TRAF2, TRIAP1, TRIB3, TRIM15, TRIM34, TRMT10A, TRO, TRPM2, TRPV2, TSC22D1, TSPAN4, TSPO, TUBA1A, TUBA1B, TUBB6, TUSC3, TWF2, TXNDC15, TYMS, TYROBP,
UBE2C, UBE2D2, UBE2L6, UBE2T, UCN, UGT1A6, UNC93B1, URGCP, USP18, USP41P, USP48, UTP6, VAMP5, VEGFA, VEGFC, VILL, VIRMA, VKORC1, VOPP1, WASF2, WDR3, WDR33, WDR41, WDR54, WNT5A,
WNT6, XBP1, XYLT2, YBX3, YDJC, YWHAH, ZBTB25, ZBTB42, ZBTB6, ZC3H10, ZDHHC8, ZNF117, ZNF235, ZNF267, ZNF383, ZNF395, ZNF436, ZNF469, ZNF490, ZNF524, ZNF595, ZNF638, ZNF646, ZNF708, ZNF716,
ZNF718, ZNF726, ZNF728, ZNF732, ZNF764, ZNF879, ZNF90, ZXDA, ZXDB
